Transcription factor: ZXDA (zinc finger X-linked duplicated A)
Species: Homo sapiens
Database: ChEA3 tissue library, osteoblast
Content: genes co-expressed with the factor in samples of this tissue

Co-expressed genes (300):
HECTD1, STXBP5, ATG2B, SETX, VPS13D, PIKFYVE, CEP350, KDM5A, TMX2P1, USP24, DNAJC13, ZNF407, MGA, ARHGAP12, BIRC6, UBR5, ZBTB41, ZBED6, USP34, WDR7, SLC4A7, ZYG11B, KMT2C, TRAPPC8, NBAS,
ERCC6L2, MYO9A, HAPSTR1, ZNF221, HERC1, ACAP2, ZC3H11A, ZNF805, INO80D, MED13, DMXL2, NOTCH2, DENND4C, ECPAS, ZNF236, TPP2, SLC39A9, MSL2, CSNK1A1, DMXL1, SLC16A7, RLIM, N4BP2, BLTP1, SPG11,
UBR2, RBMS3, ZNF148, CAMK2D, TDRD3, HIPK3, USP9X, ATL3, BBS9, FRS2, TRPM7, ANKIB1, PCDH18, ZNF587B, RNF169, BRWD1, ZFYVE9, UTRN, LMTK2, TULP4, ZZZ3, MIB1, KIF27, ASH1L, HMBOX1,
ABCA5, KLHL11, DYRK1A, CDH11, SLFN5, ZXDB, ZNF573, ATAD2B, SHPRH, UBE4A, VCPIP1, MLH3, EBF1, DENND1B, ARFGEF2, RICTOR, SMG1, VPS13C, WASHC4, RAP2A, SATB2, LRRC37A16P, SLC30A7, DSE, LRBA,
ZNF845, ZSCAN20, NCOA2, WDFY3, RGPD8, RP11-113D6.10, SKIC3, PTPN14, INVS, ZNF417, ZNF780B, KIDINS220, RANBP2, BRD10, TCP11L2, ZNF132, RP11-98J23.2, SNX13, GAPVD1, FBXL4, ATMIN, MED13L, MKLN1, COP1, ARHGEF12,
FRRS1, NUFIP2, RP11-428G5.7, MINDY4, MYCBP2, RP11-484L7.2, SNRK, CTD-2339M3.1, IL6ST, SEC31A, STAG1, CCDC7, CPLANE1, GDAP2, DDI2, ZNF75D, TOGARAM1, SMAD4, DDHD1, KIAA0513, PYGO1, VPS13B, ZBTB20, ZNF652, OSBPL8,
UBE4B, AC092881.1, TNKS, SBNO1, AMOTL2, ZZEF1, DYNC2H1, PDP1, LNPEP, AC000367.1, FER, TRPS1, TAOK1, HDLBP, PLEKHM3, PIK3R4, TBC1D5, TTC3, AKR1E2, EXOC4, INSR, RC3H1, FOXN2, ZBTB43, GPC6,
ELK4, USP32, ZNF81, RIPK1, HSPD1P11, DOCK1, JAK1, SMG1P1, PTPN13, USF3, ZMYM4, CEP85L, PPP3CA, ZSCAN31, OR7E13P, FAM151B, ZNF484, ZNF398, CATSPERT, TET2, SOCS6, RAB11FIP2, GGNBP1, KIAA0825, EXOC8,
ATP9A, ATM, SOX4, RO60, HECA, RALGAPA1, KANSL1L, PCDHGB9P, XRN1, PALS2, FNIP1, ALMS1, JMY, ZBTB37, DST, IPO8P1, FAM204CP, SNX30, PRDM5, RP11-272L13.2, CFL1P3, GUSBP9, PIK3C2A, MACF1, MAF,
TXLNA, VPS50, RP11-792A8.3, KRT18P60, ZNF772, SBF2, ZNF623, RP11-307N16.6, BACH1, TTC34, KANSL1, RB1CC1, KRT18P31, HRNR, ADGB, ARFGEF1, PRR14L, GNRHR, POMK, RP11-274B21.1, TENT2, RIMKLBP2, HSPE1P26, RP3-453I5.2, RP11-767L7.1,
AC074375.1, COX6CP15, TRAJ5, SMG1P3, FBXO21, CSPG4P11, GCSAML, CARMIL1, KRT8P46, RP11-397P13.6, VWA8, ZNF808, SRMP2, PCNAP1, IGHV2-5, RP13-461N9.2, NEK10, BICC1, IGKV1-5, TAS2R20, MTDH, RPL17P17, RPS20P15, DAOA, TAS2R8,
MEIS3P1, GAN, RP11-666A8.11, XPR1, RHOBTB1, PDZD8, ZNF460, RP11-505P4.5, CPNE8, KRT8P44, TAS2R31, ZNF252P, LRRC58, GPR22, OR52D1, RASAL2, RP11-272L13.4, RBM12B, GPATCH2, RLF, PRDM10, ACOX1, TECRL, CCDC171, RPL26P9
